Disease: neurodevelopmental disorder with or without autistic features and/or structural brain abnormalities
Species: Homo sapiens
Database: GenCC gene-disease validity submissions
Identifier: MONDO:0030024

Genes (1):
- NOVA2 (NOVA alternative splicing regulator 2): moderate (autosomal dominant, Ambry Genetics); strong (autosomal dominant, Labcorp Genetics (formerly Invitae)) PMID:31231135 PMID:32197073; strong (autosomal dominant, G2P) PMID:32197073 PMID:35607920; strong (autosomal dominant, PanelApp Australia) PMID:32197073
